intermittent protein localization to Cdr2 medial cortical node complex decoupled from cell size
Schizosaccharomyces pombe, PomBase single-locus phenotype annotations

A cellular process phenotype observed in the vegetative growth phase of the life cycle in which a protein that is normally localized intermittently to the Cdr2 medial cortical node complex shows a pattern of localization to the complex over time that is not correlated with cell size as normal.

Identifier: FYPO:0006608
Synonyms: intermittent protein localization to Cdr2 medial cortical node complex decoupled from cell size during vegetative growth; loss of correlation between intermittent protein localization to Cdr2 medial cortical node complex and cell size; transient protein localization to Cdr2 medial cortical node complex decoupled from cell size
Parent terms: is a abnormal intermittent protein localization to Cdr2 medial cortical node complex

Genes whose perturbation gives this phenotype (2):
- cdr2 (serine/threonine protein kinase Cdr2): cdr2-E177A (amino_acid_mutation, Not assayed or wild type, microscopy) PMID:29514920
- pom1 (DYRK family cell polarity protein kinase Pom1): pom1delta (deletion, microscopy) PMID:29514920
